# siRNA processing

Organism: Candida tropicalis MYA-3404
Source: Gene Ontology annotations
Aspect: biological process
Evidence codes: IEA electronic annotation

A process leading to the generation of a functional small interfering RNA (siRNA). Includes the cleavage of double-stranded RNA to form small interfering RNA molecules (siRNAs) of 21-23 nucleotides. May also include amplification of the siRNA by RNA-directed RNA polymerase.

Genes annotated directly (1):
- DCR1 (ribonuclease III): acts upstream of or within, IEA

Identifier: GO:0030422
Synonyms: chromatin silencing by small RNA, production of guide RNAs; chromatin silencing by small RNA, production of siRNA; production of guide RNAs involved in chromatin silencing by small RNA; production of guide RNAs involved in RNA interference; production of siRNA involved in chromatin silencing by small RNA; production of siRNA involved in post-transcriptional gene silencing by RNA
Parent terms: is a regulatory ncRNA processing
